Organism: Caenorhabditis elegans
Source: WormEnrichr library GO Biological Process GeneRIF Predicted zscore
Set type: genes predicted for the term from their co-expression with genes already linked to it

Genes (200):
tdp-1 F33E11.3 swsn-6 dog-1 pqe-1 crn-1 npp-10 panl-3 isw-1 cfp-1 mcm-2 rnr-1 Y48G1C.8 prp-8 ulp-1 ddx-17 ubr-5 klp-19 pfs-2 nrd-1 imb-2 mep-1 hcf-1 gei-6 gsox-1
arid-1 C50B6.3 Y119C1A.1 athp-1 mlh-1 hda-1 ergo-1 evl-14 lin-54 bltp-2 ndc-80 wdr-5.1 C35E7.5 npp-5 smc-4 cdc-5L ddx-15 kle-2 mcm-7 rif-1.1 dnsn-1 npp-8 mcm-10 zen-4 mes-4
aspm-1 gon-4 plk-1 rbm-26 dpy-28 sas-1 dsh-2 spdl-1 emb-5 tam-1 hcp-1 T19H12.2 pqn-59 npp-21 sup-17 orc-4 npp-7 Y42H9AR.4 C41D11.3 F12F6.1 orc-3 swsn-2.2 hrpf-2 C50F2.2 cyk-4
lin-65 div-1 sumv-1 let-765 attf-2 smrd-1 citk-1 unc-59 lin-35 wnk-1 ama-1 scc-3 pola-1 him-1 Y69A2AR.1 spt-16 dscc-1 smc-3 drsh-1 sop-3 nasp-2 tres-1 efl-1 srrt-1 lem-4
spr-5 dna-2 icp-1 ccr-4 clsp-1 hrpu-1 Y77E11A.7 kin-4 spt-5 hda-3 let-711 rha-1 snpc-4 asd-1 cdl-1 set-21 npp-3 hsr-9 sdc-1 skp-1 htz-1 dpy-26 hcp-6 hat-1 cdt-2
hel-1 capg-1 jhdm-1 snrp-200 chdp-1 lin-13 tba-2 fzy-1 ani-1 fcp-1 hrpr-1 F56C9.10 Y53F4B.9 ced-9 crml-1 zyg-9 pold-1 ifet-1 cbpl-1 acin-1 xpo-1 lex-1 ccar-1 ubq-1 zyg-12
citk-2 pig-1 pcmd-1 nefr-1 ari-1.4 ppm-1.D tim-1 athp-2 mtm-3 top-2 W04A8.6 lin-53 swsn-9 pbrm-1 smc-6 hcp-4 ulp-2 wee-1.3 mcm-3 pole-1 nemp-1 cec-5 sftb-1 mat-1 lin-36
scc-1 rcor-1 swsn-4 unc-40 mcd-1 tlk-1 jmjd-2 brf-1 pcn-1 swsn-7 nfi-1 phf-10 let-418 apr-1 ctf-4 orc-1 unc-71 npp-14 srgp-1 sin-3 tba-1 set-2 ccep-97 mcm-4 smgl-2

Gene list: nuclear envelope reassembly (GO:0031468)
